# histone H4K20me2 reader activity

Organism: Sus scrofa
Source: Gene Ontology annotations
Aspect: molecular function
Evidence codes: IBA biological aspect of ancestor; IEA electronic annotation

A histone reader that recognizes a histone H4 dimethylated at lysine 20.

Genes annotated directly (1):
- TP53BP1 (tumor protein p53 binding protein 1): enables, IBA; IEA

Genes annotated directly: enables, IEA (4):
- KDM4A (lysine demethylase 4A)
- MBTD1 (mbt domain containing 1)
- TTLL12 (tubulin tyrosine ligase like 12)
- L3MBTL2 (L3MBTL histone methyl-lysine binding protein 2)

Identifier: GO:0140005
Parent terms: is a histone H4 reader activity
